# glucocorticoid metabolic process

Organism: Homo sapiens
Source: miEAA, miRPathDB GO Biological process mature

microRNAs (1):
- hsa-miR-30a-3p
